Organism: Saccharomyces cerevisiae S288C
Source: Saccharomyces Genome Database phenotype annotations

Genes whose perturbation gives this phenotype (2):
- COB (cytochrome b): gain of function, classical genetics PMID:2547800
- PDR3 (drug-responsive transcription factor PDR3): gain of function, classical genetics, glycerol (4%) PMID:3329042; reduction of function, classical genetics, glycerol (4%) PMID:3329042

Phenotype: resistance to chemicals: increased (mucidin)
Parent terms: is a resistance to chemicals: increased
